Organism: Homo sapiens
Source: Probes & Drugs

Targets (13):
- ADCY1 (adenylate cyclase 1): biochemical pActivity 4.28
- ADORA1 (adenosine A1 receptor): biochemical pActivity 4.55
- ADORA2A (adenosine A2a receptor): biochemical pActivity 4.64; cellular pActivity 5.62
- ADORA2B (adenosine A2b receptor): biochemical pActivity 4.64; cellular pActivity 5.62
- ALDH1A1 (aldehyde dehydrogenase 1 family member A1): biochemical pActivity 4.75
- APEX1 (apurinic/apyrimidinic endodeoxyribonuclease 1): biochemical pActivity 4.4
- BLM (BLM RecQ like helicase): biochemical pActivity 6.4
- KMT2A (lysine methyltransferase 2A): biochemical pActivity 5.0
- MEN1 (menin 1): biochemical pActivity 5.0
- PI4K2A (phosphatidylinositol 4-kinase type 2 alpha): biochemical pActivity 4.61
- PI4K2B (phosphatidylinositol 4-kinase type 2 beta): biochemical pActivity 4.61
- PI4KA (phosphatidylinositol 4-kinase alpha): biochemical pActivity 4.61
- PI4KB (phosphatidylinositol 4-kinase beta): biochemical pActivity 4.61

Compound: SQ 22536
